Organism: Homo sapiens
Source: KEA3, BioGRID 2021 library
Content: binding partners from BioGRID

Interacting proteins (16):
- ADGRG5 (adhesion G protein-coupled receptor G5)
- AFDN (afadin, adherens junction formation factor)
- CRK (CRK proto-oncogene, adaptor protein)
- EFNB2 (ephrin B2)
- EFNB3 (ephrin B3)
- ERBB2 (erb-b2 receptor tyrosine kinase 2)
- FBXO7 (F-box protein 7)
- FYN (FYN proto-oncogene, Src family tyrosine kinase)
- GBE1 (1,4-alpha-glucan branching enzyme 1)
- HPCAL1 (hippocalcin like 1)
- HSF2BP (heat shock transcription factor 2 binding protein)
- LNX1 (ligand of numb-protein X 1)
- NFRKB (nuclear factor related to kappaB binding protein)
- RASA1 (RAS p21 protein activator 1)
- RUSF1 (RUS family member 1)
- RYK (receptor like tyrosine kinase)

Kinase: EPHB3 (EPH receptor B3)
